Organism: Mus musculus
Source: PanglaoDB
Organ: Bone
Germ layer: Mesoderm

Canonical markers (3):
Cysltr1, Tnfrsf11a, Tlr4

Other markers (5):
- Mitf (melanogenesis associated transcription factor)
- Nfkb1 (nuclear factor of kappa light polypeptide gene enhancer in B cells 1, p105)
- Nfkb2 (nuclear factor of kappa light polypeptide gene enhancer in B cells 2, p49/p100)
- Traf6 (TNF receptor-associated factor 6)
- Trem2 (triggering receptor expressed on myeloid cells 2)

Cell type: Osteoclast precursor cells
